microRNA: hsa-miR-512-5p
Species: Homo sapiens
Database: DIANA-TarBase v9

Targets supported by HITS-CLIP (29):
- AGO4 (argonaute RISC component 4)
- CCDC92 (coiled-coil domain containing 92)
- CNBP (CCHC-type zinc finger nucleic acid binding protein)
- DSTYK (dual serine/threonine and tyrosine protein kinase)
- FOXF2 (forkhead box F2)
- GDA (guanine deaminase)
- GNA13 (G protein subunit alpha 13)
- GNAZ (G protein subunit alpha z)
- JUP (junction plakoglobin)
- KIF21B (kinesin family member 21B)
- MN1 (MN1 proto-oncogene, transcriptional regulator)
- MORF4L2 (mortality factor 4 like 2)
- NCAPD2 (non-SMC condensin I complex subunit D2)
- NFYC (nuclear transcription factor Y subunit gamma)
- PKD1 (polycystin 1, transient receptor potential channel interacting)
- PLXNA2 (plexin A2)
- PSMD1 (proteasome 26S subunit, non-ATPase 1)
- PTGS1 (prostaglandin-endoperoxide synthase 1)
- RPS5 (ribosomal protein S5)
- SCAF8 (SR-related CTD associated factor 8)
- SMIM13 (small integral membrane protein 13)
- SURF4 (surfeit 4)
- TAX1BP1 (Tax1 binding protein 1)
- TMED8 (transmembrane p24 trafficking protein family member 8)
- TMEM170B (transmembrane protein 170B)
- TUBB4B (tubulin beta 4B class IVb)
- TUG1 (taurine up-regulated 1)
- UHMK1 (U2AF homology motif kinase 1)
- YARS1 (tyrosyl-tRNA synthetase 1)

Targets supported by HITS-CLIP, PAR-CLIP (1):
CLTC

Targets supported by PAR-CLIP (28):
ABT1, ARHGAP21, ARHGAP26, ARHGEF10, ARID1B, AXIN1, CDC123, CELSR3, CLIC4, CLIP3, COL4A2, DDX24, DPY19L4, DUSP7, FGF2, H2AC17, HEATR5A, KLC4, NADK2, PPP1R8, PRDX1, SLC52A2, SNX12, SPINT2, STAG2,
UBE2D2, USP13, ZDHHC18
